Gene set: Blood_CT2_neutrophil
Species: Homo sapiens
Database: Harmonizome dataset HuBMAP ASCT+B Annotations
Link: http://purl.obolibrary.org/obo/CL_0000775
Set type: cell type
Association: gene-cell type associations from curated genetic association studies
Measurement: association by various assays and literature curation

Genes (12):
- SPN (sialophorin)
- ORM1 (orosomucoid 1)
- FCN1 (ficolin 1)
- CEACAM8 (CEA cell adhesion molecule 8)
- S100A12 (S100 calcium binding protein A12)
- FUT4 (fucosyltransferase 4)
- ANPEP (alanyl aminopeptidase, membrane)
- ITGAM (integrin subunit alpha M)
- CD24 (CD24 molecule)
- MMP9 (matrix metallopeptidase 9)
- PGLYRP1 (peptidoglycan recognition protein 1)
- FCGR3B (Fc gamma receptor IIIb)
